# HCC1569

Organism: Homo sapiens
Source: Harmonizome dataset CCLE Cell Line Gene Expression Profiles
Set type: cell line
Association: gene-cell line associations by differential expression of gene across cell lines
Measurement: gene expression by microarray

disease: primary metaplastic carcinoma (Cell Line Ontology, CLO_0003640)

High expression (475):
REG1A, CYP7B1, LMF1, RIC3, C19orf12, EPPIN, LINC00310, MINDY3, KRT9, PPP1R1B, GLYATL2, CLPS, SFT2D2, CAPS, POP4, STAC2, PTPN1, EN1, URI1, GTF3C2, TASOR2, SCRG1, NCAN, NDUFAF5, ITPA,
FXYD6, RGR, PHF24, LOC100505784, LOC93432, ATG101, TP53RK, PLOD3, MTCL2, GAR1, MAP1LC3A, HR, LOC100505710, PRSS33, ATRAID, CCNE1, HRCT1, FOXRED2, SLC35H1, OR5L2, RPN2, CATSPERD, PEX26, CRABP1, ART3,
LOC154872, REG1B, AP5S1, SYS1, CALML6, ACTL8, NPNT, GPR156, BEND2, PUF60, PLEKHF1, WWP2, NRTN, SPDYE1, PCIF1, A2M, HSF1, CHRAC1, TTYH1, CXCL10, CECR7, IDH3B, CHI3L1, CUL7, RGMA,
MRPL14, IQCF3, ZDHHC16, RRH, MATN4, CTSF, ROPN1, IBA57, SCARB1, PCDHA5, TGM3, COL9A3, WNT11, NAA20, ACTR5, VAX2, NOP56, C6orf89, PAPSS1, JMJD4, CDC42EP1, MORC2, RERGL, UBE2C, UBOX5,
PLEKHS1, BOC, SLC29A1, C18ORF21, SLC2A4RG, ARHGEF9, ELMO2, CDK2AP1, ASIP, ZNF513, FDCSP, FITM2, SCN1A, ARL9, AZGP1, PCOLCE2, IRX4, EPHB3, C17orf67, HDGF, SPHK1, LOC100507642, RAMP1, ZNF707, SNHG11,
TBX19, RCC1, CNDP2, GGT7, MPV17, TMEM54, MAP2K5, PPP1R16A, DLGAP4, CCNQ, TCF20, KRT81, RALGAPB, EBF4, ROMO1, ARHGEF26-AS1, SACK1D, EYA2, ARHGAP21, INGX, GSC, KRABD3, RSPO4, BTBD9, C4BPA,
SOD3, SPATC1, QRFPR, CIB2, ADISSP, NCOA2, MIEN1, KCNK5, COX5B, SPZ1, C2orf76, TRAPPC3, PIM3, POLR2F, OSER1, WFDC2, CLMN, PART1, WFDC13, ZFTA, VIRMA, ZNRD2, TF, JMJD8, SLC27A6,
RIDA, MRPS18A, DYNLRB1, YBX2, GIPC3, DDRGK1, TOMM6, CCDC167, ADGRG2, PLOD1, PRPSAP1, CSGALNACT1, SAYSD1, AP1B1, NFYA, MAP3K11, LOC100499489, CDK18, SOX12, S100A1, RRP36, PTH, CRYAB, RRBP1, DHX35,
ECE2, DPH2, PIGU, CHAT, CLPB, SNRPB, AMBN, CMYA5, DDX17, TAF5L, PIGT, DUSP9, SFRP1, ZC2HC1C, BTBD3, NR4A1, NSFL1C, UGT8, KLHL35, TTLL4, ZNF407, WNT10B, ERGIC3, LAMC3, QRICH2,
NCDN, DBI, PWP2, SLC35B2, TEAD2, FRZB, C1orf74, LOC286149, RACGAP1P1, COL9A1, CYC1, LOC286114, RAMP2, LRRC75B, ZBTB12, BYSL, NXT1, DNAH11, F13B, CCKAR, PAX4, GPR55, ARF3, ACOT8, FOLH1,
FAM47C, ALG12, LMAN2L, HEATR1, RNF175, CNDP1, MYF5, TRPS1, ZIC4, ZSWIM1, KRT72, CHPT1, FAM187B, DDX27, ZNF212, PDLIM5, ERBB2, NDUFB2, MECR, LOC100507516, MPZL1, SACK1F, C1GALT1, CPQ, OST4,
BUD23, TMEM121, SOD1, MTCH1, SEPTIN4, RECQL4, WNT6, CSE1L, PCBP1-AS1, RELL2, TSPO, TRAF2, CGREF1, PELI3, TIGD5, TRABD, HOXC9, TIMM21, ZNF335, POLDIP3, POLR1C, EYA3, TMX4, C1orf105, IFNW1,
MGP, CCS, CXCR6, SEMA4C, AGXT2, MRPL24, COL18A1-AS1, COX6C, C1orf122, LMOD2, PSKH2, FOXP3, MYH11, CP, EIF2B4, CPVL, MYO9A, GAS7, HMCN2, KCNA7, MIR9-2HG, MRPS15, GLB1L, TSN, ZIC1,
FRS3, HMX1, FBXO2, COL9A2, SEM1, HOXC12, TMEM185B, IL2, MOSPD3, IFNA8, OR2L2, DKKL1, SPAG11B, MAPK11, GPKOW, ZNF343, GNAS, GAS2L1, OPN5, PIK3CB, NDUFB4, PHF5A, TTLL12, HPGD, SPATA2,
ACY3, CHRM1, NRSN2, LINC00486, AP1S1, GZF1, LOXHD1, GINS4, LSM14B, NHEG1, LSM1, SLPI, CACNG1, TTI1, MEPCE, CLRN1, FIBIN, LOC100128164, CRX, SNX17, RPS19BP1, XPO5, ORM1, ADAMTSL5, SLC6A9,
WFDC11, LOC100506286, LCN1, PYCR3, MUC5B, SPRY3, TMPRSS5, MLNR, MAN1B1, SCYL1, UBXN2A, AARS2, ITM2C, USF3, BAIAP2L2, IFT172, KRTCAP3, AGBL5, OR2B2, CHI3L2, NOL12, OR2B3, KCNG1, TMEM64, MTMR12,
AKAIN1, CHST10, ST8SIA1, INTS4P1, SPMIP10, RASGEF1B, GPRC6A, C21orf91-OT1, EFNA4, POLR3H, IMPDH1, NT5C1A, PPP2R5D, MUC13, TFB2M, NLRP6, ARFGEF2, DLX6, RALY, MEA1, CDCA8, PPP1R3A, SLC19A1, ZNF783, KLC4,
PKIG, C3, TMEM234, TRAV39, NDUFAB1, STKLD1, GRB7, WASL, C8orf82, CST3, TSLIG1, ZC3H3, TACR1, WDR64, GTF2I, C11orf86, DLX5, PACSIN3, STRN4, PIK3C2G, CTSA, FAM110A, ORM2, SUMO3, HCRT,
TYRO3P, LOC100506470, SLC5A6, TBL2, OR2J3, PES1, FOLR2, OBSCN, FNDC5, TTC41P, USP2, UBE2DNL, POLR1E, PRMT2, MFAP3L, ZNF549, LOC286370, TRPV4, IL17RE, GHSR, SQLE, PTPRU, CHST9, SDC4, ARF5

Low expression (226):
ANKRD19P, SMIM24, DPY19L2P3, LIAS, SGCG, CMTM2, CCNDBP1, ZNF280A, NRAS, OR10H1, ANKRA2, UBA2, SLC15A4, UCP3, PHKB, CACNA2D4, BTBD17, CES5A, ALOX5AP, FNDC3A, DUOX1, GLUD1, EPM2AIP1, SNX6, ERMARD,
CIRBP, METTL17, MKNK2, JADE1, DDO, ABCD4, FYCO1, ZNF510, NEK9, KLK2, PCNX4, FHOD1, TRAK1, VPS35L, MCHR2, TTC23, EID1, VPS13A, MOAP1, PPP1R2, UGCG, TSHB, USP48, RANGRF, GAL3ST2,
TMCO1, HINT3, TAF7, SACM1L, ACBD4, PAK6-AS1, PTK6, MAPK1IP1L, SLC25A30, SSTR3, MAGEA8, IGBP1, MED29, ZNF106, DNAJA2, HSD17B4, USP15, RIMOC1, VPS13C, CDC34, TRAPPC6B, VEZT, FCER1G, PARG, CASP9,
BMAL2, DNAJC6, CATSPERG, WDR18, ZFYVE26, CSKMT, NECTIN4, STRADA, FBXL5, ACTR10, RBM6, NDRG4, SLC20A1, CCN5, PSPH, TNFSF12, ZNF319, ANKRD10, TCF3, TRIM37, OCIAD1, P2RY4, RSPRY1, CD320, DOP1A,
MTO1, ZNF781, RUBCN, ETFRF1, PEBP4, CRB2, KRTAP19-3, RNASE6, EMC10, ACTMAP, EIF4G3, HOXD4, AKAP5, PKN1, RTCA, FUT8, SMCO3, ZNF224, NME9, HBG2, ZNF266, HDAC10, HP, ACOT9, NDST2,
NAA30, FLJ40288, ZHX2, LIG4, PCID2, TH, RTN3, KHDRBS2, KLHL28, SERPINC1, FTO, MGAT2, C1QTNF12, GPALPP1, DPH5, C2orf68, LGI2, PABIR3, CCR8, PWWP2A, LOC100506730, MSANTD4, CHMP4A, DDHD1, RNF10,
HIGD1A, TDRG1, LOC100505942, JMJD1C, ZNF227, HSD17B11, TCF12, MCM9, SPRR3, DAW1, ADCY4, AGXT, TRIP11, HSDL1, SPAG9, MRPS21, UBXN2B, ALCAM, PLIN4, HEXIM1, ZC3H13, TRIM66, MEI1, LOC100506354, AFG1L,
LOC100507419, CYB5B, AKR1A1, ANPEP, HERC4, TBPL1, SLC60A2, SBNO2, SI, TAAR8, HAUS2, FAM167A-AS1, LYSET, ODAD2, UBR1, MAP3K13, WDR54, IBTK, MLH1, INSIG2, FIG4, PEX1, ELN, ZNF226, NSMCE4A,
ZNF230, ATAT1, LOC646214, ZNF512, PCNX1, SCCPDH, CLEC1A, ZNF843, RPRML, FUBP3, VSTM1, SGMS1, EEF2, GDPD1, SHH, HRH4, PIGF, SLC45A1, BCAT2, TBC1D10C, HDIP1, SERPINB8, TREH, PDCD2, BLOC1S2,
TRAPPC13
